Gene set: PMC4007761 F2
Species: Homo sapiens
Database: Enrichr library PFOCR Pathways 2023
Study: PMC4007761
Set type: genes read from a pathway figure of a published paper
Resource: https://pfocr.wikipathways.org/

Genes (11):
SAR1B, SEC13, SEC23A, SEC23B, SEC24B, SEC24C, SEC24D, SEC31A, TRAPPC11, TRAPPC2, TRAPPC9
